Disease: subacute sclerosing panencephalitis
Species: Drosophila melanogaster
Database: Alliance of Genome Resources disease annotations
Description: A viral encephalitis that has material basis in persistent central nervous system infection of the wild-type measles virus (Morbillivirus hominis) characterized by onset of personality or behavioral changes and intellectual deterioriation years after initial infection, followed by progressive decline in motor function, akinetic mutism or coma, and death. Higher incidence or shorter latency periods may be observed in those initially infected under the age of 2 or in cases of intrafamilial transmission.
Identifier: DOID:8970
Synonyms: Dawson's encephalitis; Dawson's inclusion body encephalitis; inclusion body encephalitis, measles; SSPE; subacute sclerosing leukoencephalitis; subacute sclerosing leukoencephalopathy
Parent terms: is a viral encephalitis; is a measles; is a Slow Virus Diseases
Evidence codes: IEA electronic annotation

Associated genes (6):
- Ance-4 (Ance-4): implicated via orthology, IEA based on ACE (Hsa)
- Ance-2 (Ance-2): implicated via orthology, IEA based on ACE (Hsa)
- Ance (Angiotensin converting enzyme): implicated via orthology, IEA based on ACE (Hsa)
- Ance-5 (Ance-5): implicated via orthology, IEA based on ACE (Hsa)
- Ance-3 (Ance-3): implicated via orthology, IEA based on ACE (Hsa)
- Acer (Angiotensin-converting enzyme-related): implicated via orthology, IEA based on ACE (Hsa)
